Compound: GW876790X
Species: Homo sapiens
Database: Probes & Drugs

Targets (32):
- AKT1 (AKT serine/threonine kinase 1): biochemical pActivity 6.9
- AKT2 (AKT serine/threonine kinase 2): biochemical pActivity 5.4
- AKT3 (AKT serine/threonine kinase 3): biochemical pActivity 5.85
- BUB1 (BUB1 mitotic checkpoint serine/threonine kinase): inhibitor; biochemical pActivity 5.62
- CDC42BPA (CDC42 binding protein kinase alpha): inhibitor; biochemical pActivity 6.11
- CDC42BPB (CDC42 binding protein kinase beta): inhibitor; biochemical pActivity 6.1
- CDC42BPG (CDC42 binding protein kinase gamma): inhibitor; biochemical pActivity 6.3
- CDC7 (cell division cycle 7): inhibitor; biochemical pActivity 5.97
- CDK4 (cyclin dependent kinase 4): inhibitor; biochemical pActivity 5.85
- CLK4 (CDC like kinase 4): inhibitor; biochemical pActivity 5.88
- DYRK1A (dual specificity tyrosine phosphorylation regulated kinase 1A): inhibitor; biochemical pActivity 6.03
- GSK3A (glycogen synthase kinase 3 alpha): inhibitor; biochemical pActivity 6.21
- GSK3B (glycogen synthase kinase 3 beta): inhibitor; biochemical pActivity 6.01
- NNT (nicotinamide nucleotide transhydrogenase): inhibitor; biochemical pActivity 5.69
- PIM1 (Pim-1 proto-oncogene, serine/threonine kinase): inhibitor; biochemical pActivity 6.29
- PKN1 (protein kinase N1): inhibitor; biochemical pActivity 6.93
- PKN2 (protein kinase N2): inhibitor; biochemical pActivity 7.45
- PKN3 (protein kinase N3): inhibitor; biochemical pActivity 5.95
- PRKACA (protein kinase cAMP-activated catalytic subunit alpha): inhibitor; biochemical pActivity 5.67
- PRKCA (protein kinase C alpha): inhibitor; biochemical pActivity 6.42
- PRKCB (protein kinase C beta): inhibitor; biochemical pActivity 6.6
- PRKCD (protein kinase C delta): inhibitor; biochemical pActivity 6.82
- PRKCI (protein kinase C iota): inhibitor; biochemical pActivity 6.31
- PRKCQ (protein kinase C theta): inhibitor; biochemical pActivity 5.73
- PRKG1 (protein kinase cGMP-dependent 1): inhibitor; biochemical pActivity 6.4
- PRKX (protein kinase cAMP-dependent X-linked catalytic subunit): inhibitor; biochemical pActivity 6.44
- ROCK1 (Rho associated coiled-coil containing protein kinase 1): inhibitor; biochemical pActivity 7.72; cellular pActivity 8.3
- ROCK2 (Rho associated coiled-coil containing protein kinase 2): inhibitor; biochemical pActivity 7.86
- RPS6KA3 (ribosomal protein S6 kinase A3): inhibitor; biochemical pActivity 5.68
- RPS6KA4 (ribosomal protein S6 kinase A4): inhibitor; biochemical pActivity 6.09
- RPS6KA5 (ribosomal protein S6 kinase A5): inhibitor; biochemical pActivity 6.95
- RPS6KB1 (ribosomal protein S6 kinase B1): inhibitor; biochemical pActivity 6.28
